Organism: Bos taurus
Source: Gene Ontology annotations
Aspect: biological process
Evidence codes: IBA biological aspect of ancestor; IEA electronic annotation; ISS sequence or structural similarity

Genes annotated directly (5):
- PPP1R3C (protein phosphatase 1 regulatory subunit 3C): involved in, ISS; IEA
- GYS2: involved in, IEA; IBA
- GBE1 (1,4-alpha-glucan branching enzyme 1): involved in, IEA; IBA
- NR1D1 (nuclear receptor subfamily 1 group D member 1): involved in, ISS
- GYS1: involved in, IEA; ISS; IBA

Genes annotated directly: involved in, IEA (7):
AGL, EPM2A, NHLRC1, GYG2, UGP2, GYG1, PGM2

GO term: glycogen biosynthetic process
The chemical reactions and pathways resulting in the formation of glycogen, a polydisperse, highly branched glucan composed of chains of D-glucose residues.
Identifier: GO:0005978
Synonyms: glycogen anabolism; glycogen biosynthesis; glycogen formation; glycogen synthesis
Parent terms: is a glycogen metabolic process; is a glucan biosynthetic process
